Set: Emphysema congenital lobar
Species: Homo sapiens
Database: Enrichr library Rare Diseases AutoRIF ARCHS4 Predictions
Set type: genes associated with a disease
Resource: https://amp.pharm.mssm.edu/geneshot/

Genes (200):
ATXN3, STIM1, MYCBP2, KMT2C, TCP11L2, CFLAR, STARD9, NIN, IKZF1, WDTC1, DDX17, SPG11, PRKCH, SMARCA2, ZNF37BP, PKD1P1, MPV17L, HDAC4, RPS4XP5, LYST, MPRIP, KAT2B, KDM2A, AP000769.1, ZNF37A,
NOTCH1, GOLGA5P1, SMG1, HTT, PDE3B, VPS13D, VPS13C, MAN2A2, CHD2, CEP192, TMEM182, TENT5C, LRRC37A4P, UBR4, TRAPPC9, DOCK8, OGT, ARHGEF6, TACC1, LNPEP, SORL1, ATP8B2, MAN2C1, ACOT11, TLN1,
SLC12A6, ZSWIM8, FRK, HERC2, SMG1P1, SYNE1, KAT6A, AP004290.1, RP11-504P24.3, IQCF3, DNM1P47, BAHCC1, CCDC88C, CDK13, FAM241A, AC013264.1, PITPNM2, RNF213, INPP4A, MYORG, MBNL3, KRT78, TNS1, FOXO3, SMG1P3,
HECTD4, SBF1, DOCK11, H6PD, PKD1, NSD1, LRRK2, ABLIM1, XAF1, TRRAP, RICTOR, WASH5P, MAS1, TEP1, BLTP1, USP24, MARCHF8, CIC, SIK3, ACSF3, STAT5B, NUMA1, DCAF12, RNASEL, RP11-123C5.5,
HERC1, KRIT1, AC093642.5, MAU2, ASB4, WNK1, USP15, TSC22D2, HELB, DOCK2, RERE, STRN, DNM2, ETS1, TIGD1, CICP14, AHNAK, MLLT6, CTB-133G6.1, RP11-586E1.1, UTRN, CABIN1, CYP46A1, MKRN1, CREBBP,
TET2, FBXO15, ZNF592, NR2C2, RPAP2, RP11-958N24.1, MBNL1, SYNE2, MACF1, MED13L, FRY, USF3, TRAPPC3L, TRANK1, TMEM63A, AKAP13, IGF2R, PTPRC, EP300, PDE4DIP, SYNE3, RPTOR, MYO18A, PCNX1, UBR3,
ANKRD44, SPTAN1, RBM33, GVINP1, KMT2D, TMEM14EP, RREB1, ATP9B, WDR26, LENG8, OBSCN, CYLD, SUN2, SRRM2, PBXIP1, CUL9, SSH2, RNF169, TRAPPC10, RP11-574M7.1, AP000347.2, APOL6, KLF13, SMCHD1, MICAL3,
ATXN7, DCAF8, ITPKB, EPB41, SRCAP, ITSN2, ADAM32, GAK, BIRC6, RBL2, HUWE1, MECP2, PCNT, ZBTB37, KMT2A, WDFY3, SZT2, SMARCC2, MLXIP, MARF1, SPTBN1, B4GALNT2, MYLK3, CCDC125, CYB5R4
